PDZK1P1 (Homo sapiens): relations recorded in curated interaction databases

PDZK1P1 interacts with ABCC4 (IntAct) [PMID 28514442]; ARHGAP17 (IntAct) [PMID 28514442]; ASNSD1 (IntAct) [PMID 28514442]; BCR (IntAct) [PMID 28514442]; CDK5RAP1 (IntAct) [PMID 28514442]; COLEC12 (IntAct) [PMID 28514442]; CSNK2A2 (IntAct) [PMID 28514442]; DECR2 (IntAct) [PMID 28514442]; ECI2 (IntAct) [PMID 28514442]; ESR1 (IntAct) [PMID 31527615]; FRYL (IntAct) [PMID 28514442]; KCTD17 (IntAct) [PMID 28514442]; KCTD2 (IntAct) [PMID 28514442]; KCTD3 (IntAct) [PMID 28514442]; KCTD5 (IntAct) [PMID 28514442]; KLHL17 (IntAct) [PMID 28514442]; KLHL24 (IntAct) [PMID 28514442]; OTULIN (IntAct) [PMID 28514442]; SCARB1 (IntAct) [PMID 28514442]; SH2D5 (IntAct) [PMID 28514442]; SHKBP1 (IntAct) [PMID 28514442]; SLC19A3 (IntAct) [PMID 28514442]; SLC1A3 (IntAct) [PMID 28514442]; SLC22A5 (IntAct) [PMID 28514442]; SLC4A7 (IntAct) [PMID 28514442].
PDZK1P1 interacts with SLC5A6 (IntAct) [PMID 28514442]; SLC6A6 (IntAct) [PMID 28514442]; USP3 (IntAct) [PMID 28514442]; ZBED1 (IntAct) [PMID 28514442]; ZBTB5 (IntAct) [PMID 28514442].